AGO2 (Homo sapiens): relations recorded in curated interaction databases

AGO2 interacts with A2M (BioGRID) [PMID 25681748]; ACTB (BioGRID) [PMID 35831314]; ACTN3 (BioGRID) [PMID 29955039]; ACTN4 (BioGRID) [PMID 35831314]; ADAR (IntAct) [PMID 23622242]; ADSL (BioGRID) [PMID 35831314]; AGO1 (BIND/IntAct/DIP/BioGRID/HPRD) [PMID 15908945, 16756390, 19955415, 22484317, 24086155, 24778252 and 3 more]; AGO3 (IntAct/BioGRID) [PMID 17932509, 19167051, 24778252, 29395067, 35271311]; AGO4 (IntAct/BioGRID) [PMID 19167051]; AGR2 (BioGRID) [PMID 30575818]; AHCY (IntAct) [PMID 28877994]; ALDOA (BioGRID) [PMID 29955039]; ANKRD17 (BioGRID) [PMID 29395067]; ANKRD40 (BioGRID) [PMID 33961781]; ANKRD52 (BioGRID) [PMID 29395067]; AP2A1 (BioGRID) [PMID 25681748]; AP2B1 (BioGRID) [PMID 25681748]; AP2S1 (BioGRID) [PMID 25681748]; ASB2 (BioGRID) [PMID 29955039]; ATOH1 (BioGRID) [PMID 27542412]; ATP1A3 (IntAct) [PMID 17932509]; ATP2A1 (BioGRID) [PMID 29955039]; ATP5F1C (IntAct) [PMID 17932509]; ATXN2 (BioGRID) [PMID 29395067, 35831314]; AXL (IntAct) [PMID 27117758].
AGO2 interacts with BCAR1 (IntAct) [PMID 28007913]; BDNF (IntAct) [PMID 33817216]; BIRC6 (BioGRID) [PMID 29074849, 33961781]; BMI1 (IntAct/BioGRID) [PMID 24457600, 34316702]; BRCA1 (IntAct/BioGRID) [PMID 26831064, 31514456]; BTRC (BioGRID) [PMID 19647520, 36199071]; BYSL (BioGRID) [PMID 29395067]; C1QBP (IntAct) [PMID 17932509]; CALR (BioGRID) [PMID 35831314]; CAND1 (IntAct/BioGRID) [PMID 21145461]; CASC2 (BioGRID) [PMID 33174006]; CCNF (BioGRID) [PMID 36114006]; CCSER2 (BioGRID) [PMID 29395067]; CDC34 (BioGRID) [PMID 30185552]; CDKN1B (BioGRID) [PMID 28624440]; CELF1 (BioGRID) [PMID 29395067]; CEP135 (BioGRID) [PMID 34079125]; CEP170 (BioGRID) [PMID 24778252]; CEP250 (BioGRID) [PMID 23443559]; CEP85 (BioGRID) [PMID 29395067]; CFAP46 (BioGRID) [PMID 29955039]; CFTR (IntAct) [PMID 26618866]; CIMIP2B (BioGRID) [PMID 29955039]; CLNS1A (IntAct) [PMID 17932509]; CMSS1 (IntAct) [PMID 17932509].
AGO2 interacts with CNDP2 (BioGRID) [PMID 35271311]; CNOT1 (IntAct/BioGRID) [PMID 21981923, 28813667, 29395067]; CNOT10 (BioGRID) [PMID 29395067]; CNOT2 (IntAct/BioGRID) [PMID 21981923, 29395067]; CNOT3 (BioGRID) [PMID 29395067]; CNOT6 (IntAct/BioGRID) [PMID 21981923]; CNOT6L (IntAct/BioGRID) [PMID 21981923, 29395067]; CNOT7 (IntAct/BioGRID) [PMID 19716330, 21981923, 29395067]; CNOT8 (IntAct/BioGRID) [PMID 21981923]; CNOT9 (BioGRID) [PMID 29395067]; COPA (IntAct) [PMID 17932509]; COPB2 (BioGRID) [PMID 17932509]; COPS5 (IntAct/BioGRID) [PMID 21145461]; COPS6 (BioGRID) [PMID 35271311]; CPEB1 (IntAct/BioGRID) [PMID 35140242]; CPEB4 (BioGRID) [PMID 29395067]; CPS1 (BioGRID) [PMID 24778252, 33961781]; CRBN (BioGRID) [PMID 27142104]; CRK (IntAct/BioGRID) [PMID 19380743]; CSDE1 (BioGRID) [PMID 29395067]; CTCF (BioGRID) [PMID 28973861]; CTIF (BioGRID) [PMID 29395067]; CTNND1 (IntAct) [PMID 28877994]; CTR9 (BioGRID) [PMID 26902284]; CTTN (IntAct) [PMID 28877994].
AGO2 interacts with CUL1 (IntAct/BioGRID) [PMID 21145461]; CUL2 (IntAct/BioGRID) [PMID 21145461]; CUL3 (IntAct/BioGRID) [PMID 21145461]; CUL5 (IntAct/BioGRID) [PMID 21145461]; CYFIP2 (BioGRID) [PMID 32560809]; DANCR (BioGRID) [PMID 31805275, 31868085]; DAZL (BioGRID) [PMID 29395067]; DCAF7 (BioGRID) [PMID 24778252]; DCP1A (BIND/BioGRID/HPRD) [PMID 15937477, 16081698, 29395067]; DCP2 (BIND/HPRD) [PMID 15937477]; DDB1 (IntAct/BioGRID) [PMID 17932509]; DDOST (IntAct) [PMID 17932509]; DDX20 (BioGRID/HPRD) [PMID 11914277, 14970384, 17932509]; DDX21 (BioGRID) [PMID 17932509]; DDX39A (IntAct/BioGRID) [PMID 17932509]; DDX3X (BioGRID) [PMID 29395067]; DDX46 (BioGRID) [PMID 17932509]; DDX47 (IntAct) [PMID 17932509]; DDX5 (IntAct/BioGRID) [PMID 17932509]; DDX6 (IntAct/DIP/BioGRID) [PMID 16756390, 23535175, 28683311, 29395067, 35831314]; DEPTOR (BioGRID) [PMID 35216969]; DFFA (BioGRID) [PMID 36528617]; DHCR7 (IntAct) [PMID 17932509]; DHX15 (IntAct) [PMID 17932509]; DHX30 (IntAct/BioGRID) [PMID 17932509].
AGO2 interacts with DHX36 (IntAct/BioGRID) [PMID 17932509]; DHX58 (IntAct/BioGRID) [PMID 21903422]; DHX9 (IntAct/DIP/BioGRID) [PMID 17531811, 17932509, 19955415, 26902284, 35831314]; DICER1 (IntAct/DIP/BioGRID/HPRD) [PMID 12526743, 14749716, 15973356, 16357216, 17932509, 18178619 and 15 more]; DMWD (IntAct) [PMID 32814053]; DNAJA4 (BioGRID) [PMID 25681748]; DNM2 (BioGRID) [PMID 25681748]; DSCAM (BioGRID) [PMID 32379981]; DUSP3 (BioGRID) [PMID 29955039]; EBNA1BP2 (IntAct) [PMID 17932509]; EDC3 (BioGRID) [PMID 29395067]; EDC4 (BioGRID) [PMID 29395067]; EEF1A1 (IntAct) [PMID 17932509]; EEF2K (BioGRID) [PMID 29955039]; EGFR (IntAct/DIP) [PMID 23636329]; EIF4A3 (IntAct) [PMID 20395958]; EIF4B (IntAct/BioGRID) [PMID 17932509]; EIF4E (IntAct/BioGRID) [PMID 20395958, 35831314]; EIF4E2 (BioGRID) [PMID 35831314]; EIF4EBP1 (IntAct/DIP/BioGRID) [PMID 20671708]; EIF4ENIF1 (BioGRID) [PMID 29395067]; EIF4G1 (BioGRID) [PMID 35831314]; ELAVL1 (IntAct/BioGRID) [PMID 17932509, 19322201, 23901138, 31103853]; EMD (IntAct) [PMID 17932509]; ENO3 (BioGRID) [PMID 29955039].
AGO2 interacts with EPRS1 (IntAct/BioGRID) [PMID 17932509, 35831314]; ESR2 (BioGRID) [PMID 29509190]; ESYT2 (BioGRID) [PMID 32414810]; EYA2 (IntAct/BioGRID) [PMID 27880917]; EZH2 (IntAct/DIP) [PMID 19955415]; FAM120A (BioGRID) [PMID 29395067]; FAM120C (BioGRID) [PMID 29395067]; FBL (IntAct/BioGRID) [PMID 17932509]; FCHO2 (BioGRID) [PMID 32414810]; FGFR3 (IntAct) [PMID 32814053]; FHOD1 (BioGRID) [PMID 29955039]; FKBP4 (IntAct/BioGRID) [PMID 23741051, 29395067]; FKBP5 (IntAct/BioGRID) [PMID 25036637, 29395067, 35271311]; FMR1 (BioGRID) [PMID 29395067]; FOLR1 (BioGRID) [PMID 19167051]; FOS (BioGRID) [PMID 31805275]; FUBP1 (BioGRID) [PMID 32414810]; FUBP3 (BioGRID) [PMID 29395067]; FXR1 (IntAct/BioGRID) [PMID 17932509, 29395067]; FXR2 (BioGRID) [PMID 29395067]; G3BP1 (BioGRID) [PMID 25681748, 26777405, 29395067]; G3BP2 (BioGRID) [PMID 29395067]; GABARAPL1 (IntAct) [PMID 20562859]; GABARAPL2 (IntAct) [PMID 20562859]; GAPDH (BioGRID) [PMID 29955039, 35831314].
AGO2 interacts with GAPDHP1 (BioGRID) [PMID 29955039]; GAPDHP65 (BioGRID) [PMID 29955039]; GAPVD1 (BioGRID) [PMID 25681748]; GARRE1 (BioGRID) [PMID 29395067]; GCN1 (IntAct) [PMID 17932509]; GDNF (BioGRID) [PMID 29955039]; GEMIN4 (IntAct/BioGRID) [PMID 11914277, 14970384, 17932509, 23143396]; GIGYF1 (BioGRID) [PMID 29395067]; GIGYF2 (BioGRID) [PMID 20696395]; GIT1 (BioGRID) [PMID 31805275, 31868085]; GLDC (BioGRID) [PMID 34244482]; GLE1 (BioGRID) [PMID 29395067]; GMPS (IntAct/BioGRID) [PMID 26496610]; GNL3 (IntAct) [PMID 17932509, 24550003]; GPD1 (BioGRID) [PMID 29955039]; GPRASP2 (BioGRID) [PMID 24778252]; GREM2 (BioGRID) [PMID 29955039]; H19 (BioGRID) [PMID 19167051]; H2AC4 (IntAct) [PMID 17932509]; H2AC8 (IntAct) [PMID 17932509]; HAND2 (BioGRID) [PMID 32155348]; HBA1 (BioGRID) [PMID 29955039]; HBA2 (BioGRID) [PMID 29955039]; HDAC1 (IntAct/DIP) [PMID 22366686]; HDLBP (BioGRID) [PMID 36244648].
AGO2 interacts with HELZ (BioGRID) [PMID 29395067]; HERC5 (IntAct) [PMID 17932509]; HNF1A-AS1 (BioGRID) [PMID 30185552]; HNRNPA1 (IntAct/BioGRID) [PMID 17932509, 35831314]; HNRNPA2B1 (BioGRID) [PMID 35831314]; HNRNPAB (BioGRID) [PMID 35831314]; HNRNPC (IntAct/BioGRID) [PMID 17932509]; HNRNPD (BioGRID) [PMID 26318153, 35831314]; HNRNPF (IntAct/BioGRID) [PMID 17932509]; HNRNPL (BioGRID) [PMID 28611215, 35831314]; HNRNPR (BioGRID) [PMID 35831314]; HNRNPU (IntAct/BioGRID) [PMID 17932509, 35831314]; HOTAIR (BioGRID) [PMID 24326307]; HRNR (IntAct) [PMID 17932509]; HS6ST2 (BioGRID) [PMID 29955039]; HSF1 (BioGRID) [PMID 35831314]; HSP90AA1 (IntAct/BioGRID) [PMID 14749716, 16357216, 19716330, 25681748]; HSP90AB1 (IntAct/BioGRID) [PMID 17932509, 35831314]; HSP90AB4P (BioGRID) [PMID 33961781]; HSPA1A (IntAct/BioGRID) [PMID 23741051, 35831314]; HSPA1B (IntAct/BioGRID) [PMID 23741051, 35831314]; HSPA7 (BioGRID) [PMID 35831314]; HSPA8 (BioGRID) [PMID 35831314]; HSPA9 (IntAct) [PMID 17932509]; HSPD1 (IntAct) [PMID 17932509].
AGO2 interacts with HTT (BioGRID) [PMID 18669659]; IFI16 (BioGRID) [PMID 25693804]; IGBP1 (BioGRID) [PMID 24778252]; IGF1R (IntAct) [PMID 27956702]; IGF2BP1 (IntAct/BioGRID) [PMID 17932509, 29395067]; IGF2BP2 (BioGRID) [PMID 29395067]; ILF2 (IntAct/BioGRID) [PMID 17932509, 35831314]; ILF3 (IntAct/BioGRID) [PMID 17932509, 35831314]; INPP5D (BioGRID) [PMID 25681748]; INS (BioGRID) [PMID 32457219]; IPO4 (IntAct) [PMID 17932509]; IPO8 (IntAct/BioGRID) [PMID 17932509, 19167051]; IPO9 (IntAct) [PMID 17932509]; IQSEC1 (BioGRID) [PMID 24778252]; IRF2BPL (BioGRID) [PMID 29955039]; ITCH (BioGRID) [PMID 32392088]; KAT5 (BioGRID) [PMID 26822153]; KBTBD8 (BioGRID) [PMID 25681748, 29395067]; KDM4D (IntAct/BioGRID) [PMID 24981860]; KIF14 (BioGRID) [PMID 31586073]; KIF20A (BioGRID) [PMID 31586073]; KLHL29 (BioGRID) [PMID 24778252]; KRIT1 (BioGRID) [PMID 32414810]; LARP1 (BioGRID) [PMID 35831314]; LARP4 (BioGRID) [PMID 35831314].
AGO2 interacts with LARP4B (BioGRID) [PMID 29395067]; LBP (BioGRID) [PMID 17938239]; LIFR-AS1 (BioGRID) [PMID 29807108]; LIG4 (BioGRID) [PMID 24778252]; LIMD1 (IntAct/BioGRID) [PMID 28683311, 35831314]; LINC00467 (BioGRID) [PMID 32159247]; LINC00668 (BioGRID) [PMID 31233752]; LRRC4 (IntAct) [PMID 17932509]; LRRK2 (IntAct/DIP/BioGRID) [PMID 17400507, 20671708]; LSM14A (BioGRID) [PMID 29395067]; LSM14B (BioGRID) [PMID 29395067]; LZTS2 (BioGRID) [PMID 29395067]; MALAT1 (BioGRID) [PMID 19167051]; MAP1LC3A (IntAct) [PMID 20562859]; MAP2K3 (BioGRID) [PMID 25681748]; MAP2K4 (BioGRID) [PMID 31594754]; MAPK1 (IntAct) [PMID 27956702]; MAPKAPK2 (BioGRID) [PMID 18476811]; MARF1 (BioGRID) [PMID 29395067]; MARK1 (BioGRID) [PMID 36736316]; MARK2 (BioGRID) [PMID 36736316]; MARK3 (BioGRID) [PMID 36736316]; MAT1A (BioGRID) [PMID 29955039]; MATR3 (IntAct/BioGRID) [PMID 17932509]; MBNL1 (BioGRID) [PMID 32414810].
AGO2 interacts with MC3R (BioGRID) [PMID 29955039]; MCCC1 (BioGRID) [PMID 33961781]; MCL1 (BioGRID) [PMID 19167051]; MET (IntAct) [PMID 27117758]; MEX3B (BioGRID) [PMID 29395067]; MEX3D (BioGRID) [PMID 17267406]; MFAP3L (BioGRID) [PMID 29955039]; MIB1 (BioGRID) [PMID 31462741]; MIF (BioGRID) [PMID 35271311]; MIR101-2 (BioGRID) [PMID 32379981]; MIR103A1 (BioGRID) [PMID 29955039]; MIR103A2 (BioGRID) [PMID 29955039]; MIR107 (BioGRID) [PMID 29955039]; MIR1180 (BioGRID) [PMID 32782238]; MIR125B1 (BioGRID) [PMID 31103853]; MIR125B2 (BioGRID) [PMID 21562054]; MIR127 (BioGRID) [PMID 31137016]; MIR139 (BioGRID) [PMID 31527801]; MIR140 (BioGRID) [PMID 31868085]; MIR142 (BioGRID) [PMID 29955039]; MIR144 (BioGRID) [PMID 29955039]; MIR15A (BioGRID) [PMID 29955039]; MIR16-1 (BioGRID) [PMID 29955039]; MIR16-2 (BioGRID) [PMID 29955039]; MIR182 (BioGRID) [PMID 29955039].
AGO2 interacts with MIR183 (BioGRID) [PMID 29955039]; MIR188 (BioGRID) [PMID 31233752]; MIR19A (BioGRID) [PMID 26367773]; MIR204 (BioGRID) [PMID 31541467]; MIR21 (BioGRID) [PMID 28624440]; MIR216A (BioGRID) [PMID 31805275]; MIR217 (BioGRID) [PMID 28219405]; MIR22 (BioGRID) [PMID 29955039]; MIR221 (BioGRID) [PMID 21562054]; MIR27B (BioGRID) [PMID 33174006]; MIR299 (BioGRID) [PMID 32159247]; MIR29A (BioGRID) [PMID 29807108]; MIR29C (BioGRID) [PMID 29955039]; MIR302A (BioGRID) [PMID 33748113]; MIR30C1 (BioGRID) [PMID 31527801]; MIR3118-1 (BioGRID) [PMID 32155348]; MIR324 (BioGRID) [PMID 31527801]; MIR340 (BioGRID) [PMID 29955039]; MIR363 (BioGRID) [PMID 29955039]; MIR375 (BioGRID) [PMID 31527801]; MIR378A (BioGRID) [PMID 33751805]; MIR451A (BioGRID) [PMID 25681748, 29955039]; MIR4688 (BioGRID) [PMID 31137016]; MIR4732 (BioGRID) [PMID 29955039]; MIR579 (BioGRID) [PMID 21562054].
AGO2 interacts with MIR612 (BioGRID) [PMID 31137016]; MIR652 (BioGRID) [PMID 29955039]; MIR769 (BioGRID) [PMID 31957155]; MIR93 (BioGRID) [PMID 29955039]; MIRLET7B (BioGRID) [PMID 24326307]; MIRLET7I (BioGRID) [PMID 24326307]; MKRN1 (BioGRID) [PMID 31640799]; MKRN2 (BioGRID) [PMID 29395067]; MLLT11 (BioGRID) [PMID 24778252]; MOV10 (IntAct/BioGRID) [PMID 17932509, 29395067, 34517762]; MRPS22 (IntAct) [PMID 17932509]; MRPS27 (IntAct) [PMID 17932509]; MSI1 (BioGRID) [PMID 24778252]; MTA2 (IntAct/DIP) [PMID 19955415]; MTDH (IntAct) [PMID 24981741]; MTIF2 (BioGRID) [PMID 33961781]; MYBBP1A (IntAct/BioGRID) [PMID 17932509]; MYBPC2 (BioGRID) [PMID 29955039]; MYC (BioGRID) [PMID 29467282, 35013218]; MYCBP (IntAct) [PMID 17932509]; MYCN (BioGRID) [PMID 35013218]; MYH1 (BioGRID) [PMID 29955039]; MYH10 (BioGRID) [PMID 25681748]; MYH9 (BioGRID) [PMID 25681748]; MYL11 (BioGRID) [PMID 29955039].
AGO2 interacts with MYL4 (BioGRID) [PMID 25681748]; MYLK2 (BioGRID) [PMID 29955039]; MYORG (BioGRID) [PMID 29955039]; NAA35 (BioGRID) [PMID 35831314]; NANOS1 (BioGRID) [PMID 29955039]; NAPA (IntAct) [PMID 28877994]; NAPG (IntAct) [PMID 28877994]; NBEAL2 (IntAct) [PMID 29187380]; NCBP1 (IntAct/BioGRID) [PMID 20395958, 35831314]; NCBP2 (BioGRID) [PMID 35831314]; NCL (BioGRID) [PMID 35831314]; NCOA6 (BioGRID) [PMID 35831314]; NDUFA4 (IntAct) [PMID 17932509]; NDUFB7 (BioGRID) [PMID 19167051]; NDUFS2 (BioGRID) [PMID 24778252]; NELFA (BioGRID) [PMID 35271311]; NINL (BioGRID) [PMID 28718761]; NPC1 (BioGRID) [PMID 33144569]; NPM1 (IntAct) [PMID 17932509]; NR4A1 (BioGRID) [PMID 33087562]; NSD2 (BioGRID) [PMID 26822153]; NSRP1 (BioGRID) [PMID 35831314]; NTRK1 (BioGRID) [PMID 25921289]; OBI1 (BioGRID) [PMID 24778252, 29395067]; OTOP2 (IntAct) [PMID 17932509].
AGO2 interacts with OTUD4 (BioGRID) [PMID 29395067]; OXA1L (IntAct) [PMID 17932509]; P4HB (BioGRID) [PMID 24778252]; PABPC1 (IntAct/BioGRID) [PMID 17932509, 19716330, 28877994, 29395067, 35831314]; PABPC4 (BioGRID) [PMID 35831314]; PABPN1 (BioGRID) [PMID 35831314]; PAF1 (BioGRID) [PMID 26902284]; PAG1 (BioGRID) [PMID 32414810]; PAIP2 (BioGRID) [PMID 29395067]; PASK (BioGRID) [PMID 24778252, 33961781]; PATL1 (BioGRID) [PMID 29395067]; PCBP1 (BioGRID) [PMID 29955039]; PCBP2 (BioGRID) [PMID 26902284]; PCTP (BioGRID) [PMID 29955039]; PDCD4 (BioGRID) [PMID 32414810]; PDLIM7 (BioGRID) [PMID 29955039]; PEBP4 (BioGRID) [PMID 29955039]; PELI1 (BioGRID) [PMID 32414810]; PFKM (BioGRID) [PMID 25681748]; PFKP (IntAct/BioGRID) [PMID 21988832]; PHB1 (IntAct/BioGRID) [PMID 17932509, 27025967]; PHB2 (IntAct) [PMID 17932509]; PHGDH (IntAct) [PMID 28877994]; PHIP (BioGRID) [PMID 31753913]; PIWIL4 (IntAct) [PMID 14749716].
AGO2 interacts with PJA2 (BioGRID) [PMID 32414810]; PLEKHA4 (BioGRID) [PMID 31091453]; PLEKHA7 (IntAct) [PMID 28877994]; PMEPA1 (BioGRID) [PMID 29955039]; POLR2A (BioGRID) [PMID 26902284]; POTEF (BioGRID) [PMID 33961781]; PPARG (BioGRID) [PMID 35803934]; PPP2R3B (BioGRID) [PMID 32159247]; PPT1 (BioGRID) [PMID 26217791]; PRKACG (BioGRID) [PMID 33961781]; PRKAR1A (BioGRID) [PMID 24778252]; PRKN (BioGRID) [PMID 35256949, 35509820]; PRKRA (IntAct/BioGRID/HPRD) [PMID 16424907, 35831314]; PRMT5 (IntAct) [PMID 17932509]; PRNP (IntAct/DIP) [PMID 22484317]; PRRC2A (BioGRID) [PMID 29395067]; PRRC2B (BioGRID) [PMID 29395067]; PSMA6 (BioGRID) [PMID 35831314]; PSMC3 (BioGRID) [PMID 36528617]; PSMD3 (IntAct) [PMID 17932509]; PTBP3 (BioGRID) [PMID 35136024]; PTCD3 (IntAct/BioGRID) [PMID 17932509]; PTGES3 (IntAct) [PMID 23741051]; PUM1 (BioGRID) [PMID 29395067]; PURA (BioGRID) [PMID 25681748].
AGO2 interacts with R3HDM2 (BioGRID) [PMID 29395067]; RACK1 (IntAct) [PMID 21525958]; RAD17 (IntAct) [PMID 31514456]; RAD51 (BioGRID) [PMID 26822153, 28973861]; RAF1 (BioGRID) [PMID 36244648]; RAPGEF5 (BioGRID) [PMID 31629934]; RB1 (IntAct/DIP) [PMID 22366686]; RB1CC1 (BioGRID) [PMID 34226595]; RBBP5 (BioGRID) [PMID 28813667]; RBBP6 (BioGRID) [PMID 36528617]; RBCK1 (BioGRID) [PMID 34518544]; RBM10 (IntAct/BioGRID) [PMID 17932509]; RBM25 (BioGRID) [PMID 32414810]; RBM4 (IntAct/BioGRID) [PMID 17932509, 21562054]; RBM47 (BioGRID) [PMID 29395067]; RBMS1 (BioGRID) [PMID 29395067]; RC3H1 (IntAct/BioGRID) [PMID 25697406, 29395067]; RC3H2 (BioGRID) [PMID 29395067, 30209976]; RIOK1 (BioGRID) [PMID 21081503]; RMC1 (IntAct/BioGRID) [PMID 33144569]; RNF113A (BioGRID) [PMID 35819319]; RNF149 (IntAct) [PMID 17932509]; RNF214 (BioGRID) [PMID 29395067]; RNF31 (BioGRID) [PMID 34518544]; RNMT (BioGRID) [PMID 35831314].
AGO2 interacts with RPL10A (IntAct) [PMID 17932509]; RPL11 (IntAct) [PMID 17932509]; RPL12 (IntAct) [PMID 17932509]; RPL13A (IntAct) [PMID 17932509]; RPL15 (IntAct) [PMID 17932509]; RPL17 (IntAct) [PMID 17932509]; RPL18 (IntAct) [PMID 17932509]; RPL18A (IntAct) [PMID 17932509]; RPL21 (IntAct) [PMID 17932509]; RPL23 (IntAct) [PMID 17932509]; RPL23A (IntAct) [PMID 17932509]; RPL24 (IntAct) [PMID 17932509]; RPL26 (IntAct) [PMID 17932509]; RPL27 (IntAct) [PMID 17932509]; RPL27A (IntAct/BioGRID) [PMID 17932509, 19167051]; RPL28 (IntAct) [PMID 17932509]; RPL29 (IntAct) [PMID 17932509]; RPL3 (IntAct) [PMID 17932509]; RPL31 (IntAct) [PMID 17932509]; RPL35 (IntAct) [PMID 17932509]; RPL35A (IntAct) [PMID 17932509]; RPL37A (IntAct) [PMID 17932509]; RPL38 (IntAct) [PMID 17932509]; RPL4 (IntAct) [PMID 17932509]; RPL6 (IntAct) [PMID 17932509].
AGO2 interacts with RPL7 (IntAct) [PMID 17932509]; RPL7A (IntAct) [PMID 17932509]; RPL8 (IntAct) [PMID 17932509]; RPLP0 (IntAct) [PMID 17932509]; RPN1 (IntAct) [PMID 28877994]; RPRD1B (IntAct) [PMID 28877994]; RPS11 (BioGRID) [PMID 19167051]; RPS13 (IntAct) [PMID 17932509]; RPS15A (IntAct) [PMID 17932509]; RPS18 (IntAct) [PMID 17932509]; RPS2 (IntAct) [PMID 17932509]; RPS20 (IntAct/BioGRID) [PMID 17932509, 19167051]; RPS26 (IntAct) [PMID 17932509]; RPS27 (IntAct) [PMID 17932509]; RPS27L (IntAct) [PMID 17932509]; RPS3 (IntAct) [PMID 17932509]; RPS3A (IntAct) [PMID 17932509]; RPS4X (IntAct) [PMID 17932509]; RPS5 (IntAct) [PMID 17932509]; RPS6 (IntAct) [PMID 17932509]; RPS9 (IntAct) [PMID 17932509]; RPSA (IntAct) [PMID 28877994]; RRBP1 (IntAct) [PMID 28877994]; RRM1 (BioGRID) [PMID 35831314]; RSPRY1 (IntAct) [PMID 28877994].
AGO2 interacts with RUVBL1 (IntAct) [PMID 17932509]; RUVBL2 (IntAct/BioGRID) [PMID 17932509]; S100A11 (BioGRID) [PMID 19167051]; SAFB (IntAct) [PMID 28877994]; SAMD4B (BioGRID) [PMID 29395067]; SART3 (IntAct) [PMID 17932509]; SCYL1 (BioGRID) [PMID 25681748]; SDC4 (IntAct) [PMID 28877994]; SEC13 (IntAct) [PMID 28877994]; SEC23A (IntAct) [PMID 28877994]; SEC23B (IntAct) [PMID 28877994]; SEC24C (IntAct) [PMID 28877994]; SEH1L (IntAct) [PMID 28877994]; SEMA7A (IntAct) [PMID 28877994]; SEPHS1 (IntAct) [PMID 28877994]; SEPTIN2 (IntAct) [PMID 28877994]; SEPTIN7 (IntAct) [PMID 28877994]; SERPINH1 (IntAct) [PMID 28877994]; SET (IntAct) [PMID 28877994]; SETD1A (IntAct) [PMID 28877994]; SF1 (IntAct) [PMID 28877994]; SF3B1 (IntAct) [PMID 17932509]; SF3B2 (IntAct) [PMID 17932509]; SF3B3 (IntAct) [PMID 17932509]; SFPQ (IntAct) [PMID 28877994].
AGO2 interacts with SGF29 (IntAct) [PMID 28877994]; SGTA (IntAct) [PMID 28877994]; SH3BGR (BioGRID) [PMID 29955039]; SH3GL1 (IntAct) [PMID 28877994]; SH3KBP1 (IntAct) [PMID 28877994]; SHARPIN (BioGRID) [PMID 34518544]; SHKBP1 (IntAct) [PMID 28877994]; SHPRH (BioGRID) [PMID 31137016]; SIPA1L3 (IntAct) [PMID 28877994]; SIRT1 (BioGRID) [PMID 29395067]; SIRT2 (BioGRID) [PMID 33174006]; SKI (BioGRID) [PMID 32414810]; SKP2 (BioGRID) [PMID 28624440]; SLBP (IntAct) [PMID 28877994]; SLC1A4 (BioGRID) [PMID 29955039]; SLC22A3 (BioGRID) [PMID 29955039]; SLC25A13 (IntAct) [PMID 17932509]; SLC25A3 (IntAct) [PMID 17932509]; SLC25A5 (IntAct) [PMID 17932509]; SLC25A6 (IntAct) [PMID 17932509]; SLC4A5 (IntAct) [PMID 17932509]; SLC7A9 (IntAct) [PMID 17932509]; SMAP2 (BioGRID) [PMID 29395067]; SMG6 (BioGRID) [PMID 29395067]; SMG7 (BioGRID) [PMID 29395067].
AGO2 interacts with SMN1 (IntAct) [PMID 28877994]; SMN2 (IntAct) [PMID 28877994]; SMTN (IntAct) [PMID 28877994]; SNHG32 (BioGRID) [PMID 19167051]; SNRNP70 (IntAct) [PMID 28877994]; SNW1 (IntAct) [PMID 28877994]; SNX27 (BioGRID) [PMID 34315543]; SNX9 (IntAct/BioGRID) [PMID 25681748, 28877994]; SOCS5 (BioGRID) [PMID 32155348]; SORBS1 (IntAct) [PMID 28877994]; SORBS2 (IntAct) [PMID 28877994]; SOX2 (BioGRID) [PMID 34732716]; SPAG5-AS1 (BioGRID) [PMID 31957155]; SPINT1 (IntAct) [PMID 28877994]; SPRED1 (IntAct) [PMID 32814053]; SPTAN1 (IntAct) [PMID 28877994]; SPTBN1 (IntAct) [PMID 28877994]; SQSTM1 (IntAct) [PMID 28877994]; SRA1 (BioGRID) [PMID 35831314]; SRC (IntAct) [PMID 28877994]; SRPRA (BioGRID) [PMID 29955039]; SRRM2 (IntAct) [PMID 28877994]; SRRT (IntAct) [PMID 28877994]; SSR1 (IntAct) [PMID 28877994]; SSR4 (IntAct) [PMID 17932509].
AGO2 interacts with STAU1 (BioGRID) [PMID 36232890]; STOML2 (IntAct) [PMID 17932509, 28877994]; STON2 (IntAct) [PMID 28877994]; STUB1 (BioGRID) [PMID 35533808]; SYNCRIP (BioGRID) [PMID 35831314]; SYNE1 (IntAct) [PMID 17932509]; SYNE3 (BioGRID) [PMID 34079125]; TAB1 (IntAct) [PMID 17932509]; TAB2 (BioGRID) [PMID 33174006]; TARBP2 (IntAct/DIP/BioGRID/HPRD) [PMID 15973356, 16357216, 16424907, 17932509, 18178619, 19716330 and 6 more]; TARDBP (BioGRID) [PMID 20020773]; TBC1D1 (BioGRID) [PMID 29955039]; TBK1 (IntAct/BioGRID) [PMID 21903422]; TBKBP1 (IntAct/BioGRID) [PMID 21903422]; TDRD3 (BioGRID) [PMID 29395067]; TERT (IntAct) [PMID 24550003]; TFG (BioGRID) [PMID 25681748]; TMEFF2 (BioGRID) [PMID 19167051]; TMEM33 (IntAct) [PMID 17932509]; TMEM64 (BioGRID) [PMID 19167051]; TNF (BioGRID) [PMID 21562054, 27545878]; TNRC6A (IntAct/DIP/BioGRID) [PMID 17938239, 19324964, 19383768, 19470757, 19716330, 21840310 and 9 more]; TNRC6B (IntAct/DIP/BioGRID) [PMID 17891150, 17932509, 19383768, 19470757, 19716330, 19838187 and 5 more]; TNRC6C (IntAct/DIP/BioGRID) [PMID 19383768, 19470757, 19838187, 21981923, 24778252, 29395067 and 1 more]; TOMM20 (IntAct/BioGRID) [PMID 29568061].
AGO2 interacts with TOP2A (IntAct/DIP) [PMID 19955415]; TOP3B (BioGRID) [PMID 29395067]; TP53 (BioGRID) [PMID 20308539, 32807901]; TP63 (BioGRID) [PMID 20308539]; TP73 (BioGRID) [PMID 20308539]; TRIM11 (BioGRID) [PMID 34767673]; TRIM24 (BioGRID) [PMID 35803934]; TRIM25 (BioGRID) [PMID 29117863]; TRIM31 (BioGRID) [PMID 34650049]; TRIM55 (IntAct/BioGRID) [PMID 31391242]; TRIM63 (IntAct/BioGRID) [PMID 31391242]; TRIM66 (BioGRID) [PMID 31753913]; TRIM67 (BioGRID) [PMID 36215168]; TRIM71 (BioGRID) [PMID 24602972, 31732746]; TRIP4 (BioGRID) [PMID 27684187]; TRMT1 (BioGRID) [PMID 24778252]; TRPM7 (BioGRID) [PMID 32414810]; TSG101 (BioGRID) [PMID 25681748]; TSN (IntAct/DIP) [PMID 21552258]; TSNAX (IntAct/DIP) [PMID 21552258]; TTBK2 (BioGRID) [PMID 28219405]; TUBB8 (BioGRID) [PMID 33961781]; TUT4 (BioGRID) [PMID 29395067]; UBAP2L (BioGRID) [PMID 29395067]; UBC (IntAct/BioGRID) [PMID 16196087, 17932509, 28190767].
AGO2 interacts with UBR4 (BioGRID) [PMID 25681748]; UBR5 (BioGRID) [PMID 28559278]; UFL1 (BioGRID) [PMID 32807901]; UNK (BioGRID) [PMID 29395067]; UPF1 (IntAct/BioGRID) [PMID 17932509, 29395067]; USP14 (BioGRID) [PMID 36528617]; USP47 (BioGRID) [PMID 31233752, 32379981]; USP48 (BioGRID) [PMID 32159247]; VIRMA (BioGRID) [PMID 29507755]; VPS37C (BioGRID) [PMID 25681748]; WDR47 (BioGRID) [PMID 29955039]; WDR77 (IntAct) [PMID 17932509]; WTIP (IntAct) [PMID 28683311]; XIST (BioGRID) [PMID 31646569, 33748113]; XPO1 (IntAct/DIP) [PMID 19955415]; XRCC6 (IntAct/BioGRID) [PMID 17932509]; XRN1 (BIND/BioGRID) [PMID 16081698, 29395067]; YBX1 (IntAct/BioGRID) [PMID 17932509, 25497084, 25681748, 35831314]; YBX3 (BioGRID) [PMID 25681748]; YTHDF1 (BioGRID) [PMID 24778252, 29395067]; YTHDF2 (BioGRID) [PMID 29395067]; YTHDF3 (BioGRID) [PMID 29395067]; YWHAZ (BioGRID) [PMID 25681748]; YY1 (BioGRID) [PMID 29120412, 31957155]; ZBP1 (IntAct) [PMID 17932509].
AGO2 interacts with ZBTB10 (BioGRID) [PMID 30629181]; ZC3H7A (BioGRID) [PMID 29395067, 30995489]; ZC3HAV1 (BioGRID) [PMID 25681748, 29395067]; ZCCHC3 (BioGRID) [PMID 29395067]; ZFP36 (BioGRID) [PMID 29395067]; ZFP36L1 (IntAct) [PMID 36931259]; ZMAT3 (IntAct) [PMID 23085987]; ZNF263 (BioGRID) [PMID 32051553]; ZNF415 (BioGRID) [PMID 36528617]; ZNF644 (BioGRID) [PMID 33830389]; ZNG1B (BioGRID) [PMID 24778252]; ZSWIM8 (BioGRID) [PMID 29395067, 33184234].
AGO2 is in a complex with DICER1 (IntAct/CORUM) [PMID 14681455, 15973356, 16271387, 16357216, 17507929, 18178619 and 2 more]; EIF6 (CORUM) [PMID 17507929]; FXR1 (CORUM) [PMID 17382880]; HSP90AB1 (CORUM) [PMID 16357216]; MOV10 (CORUM) [PMID 17507929]; NCOA6 (CORUM) [PMID 15973356]; PRKRA (IntAct) [PMID 14681455, 23661684]; RPL7A (CORUM) [PMID 17507929]; TARBP2 (IntAct/CORUM) [PMID 14681455, 16271387, 16357216, 17507929, 18178619, 19820710 and 1 more]; ZFP36 (CORUM) [PMID 15766526].